Organism: Homo sapiens
Source: Harmonizome dataset Pathway Commons Protein-Protein Interactions
Set type: interacting protein
Association: protein-protein associations from low-throughput or high-throughput protein-protein interaction data
Measurement: association by data aggregation

Genes (49):
HNRNPH1 DTL HNRNPA2B1 CNOT10 HNRNPF RAVER1 CNOT1 CNOT6L CNOT2 CNOT9 CORO7 UBR5 SMAD3 SMAD6 ELAVL1 CNOT7 MAPK9 PAN2 MAPK1 HNRNPH3 ERBB2 SKP2 MAPK3 TARDBP SCMH1
HNRNPK SMAD9 CDC7 CNOT12 PABPC1 UBC RPS6KA1 SMAD5 HNRNPH2 CNOT3 SMAD1 CPEB3 MARCKS CPEB4 CHAF1A DDX3X SETDB1 DDX5 KHDRBS1 APP TIA1 SMAD2 CTNNB1 SMAD4

Gene set: TOB1
transducer of ERBB2, 1. This gene encodes a member of the transducer of erbB-2 /B-cell translocation gene protein family. Members of this family are anti-proliferative factors that have the potential to regulate cell growth. The encoded protein may function as a tumor suppressor. Alternate splicing results in multiple transcript variants. [provided by RefSeq, Aug 2011] (NCBI Entrez Gene Database, 10140)
Link: http://www.ncbi.nlm.nih.gov/gene/10140
